# LINC02402

Organism: Homo sapiens
Source: Enrichr library lncHUB lncRNA Co-Expression
Set type: genes whose expression correlates most with the named gene across public RNA-seq samples
Resource: https://amp.pharm.mssm.edu/lnchub/

Genes (100):
- ACTL7B (actin like 7B)
- ADAM30 (ADAM metallopeptidase domain 30)
- AHRR (aryl hydrocarbon receptor repressor)
- ANKRD30BL (ankyrin repeat domain 30B like)
- BCORL1 (BCL6 corepressor like 1)
- BECN2 (beclin 2)
- BLACAT1 (BLACAT1 overlapping LEMD1 locus)
- BOLL (boule RNA binding protein)
- BPIFA3 (BPI fold containing family A member 3)
- C10orf53 (chromosome 10 open reading frame 53)
- C20orf173 (chromosome 20 open reading frame 173)
- CBLL2 (Cbl proto-oncogene like 2)
- CCT8L2 (chaperonin containing TCP1 subunit 8 like 2)
- CRYGB (crystallin gamma B)
- CRYGC (crystallin gamma C)
- GARIN3 (golgi associated RAB2 interactor family member 3)
- GSTT4 (glutathione S-transferase theta 4)
- HOXC12 (homeobox C12)
- IFNA4 (interferon alpha 4)
- IQCF2 (IQ motif containing F2)
- IRGC (immunity related GTPase cinema)
- KIF2B (kinesin family member 2B)
- KMT2B (lysine methyltransferase 2B)
- KRTAP27-1 (keratin associated protein 27-1)
- LRFN3 (leucine rich repeat and fibronectin type III domain containing 3)
- LRTM3 (leucine rich repeat transmembrane protein 3)
- MBD6 (methyl-CpG binding domain protein 6)
- MGAT4D (MGAT4 family member D)
- NKD2 (NKD inhibitor of Wnt signaling pathway 2)
- OR10AG1 (olfactory receptor family 10 subfamily AG member 1)
- OR10C1 (olfactory receptor family 10 subfamily C member 1)
- OR10G3 (olfactory receptor family 10 subfamily G member 3)
- OR10K2 (olfactory receptor family 10 subfamily K member 2)
- OR10W1 (olfactory receptor family 10 subfamily W member 1)
- OR12D3 (olfactory receptor family 12 subfamily D member 3)
- OR13C8 (olfactory receptor family 13 subfamily C member 8)
- OR14J1 (olfactory receptor family 14 subfamily J member 1)
- OR1A1 (olfactory receptor family 1 subfamily A member 1)
- OR1S1 (olfactory receptor family 1 subfamily S member 1)
- OR1S2 (olfactory receptor family 1 subfamily S member 2)
- OR2B3 (olfactory receptor family 2 subfamily B member 3)
- OR2K2 (olfactory receptor family 2 subfamily K member 2)
- OR2M5 (olfactory receptor family 2 subfamily M member 5)
- OR4K5 (olfactory receptor family 4 subfamily K member 5)
- OR4X1 (olfactory receptor family 4 subfamily X member 1)
- OR51V1 (olfactory receptor family 51 subfamily V member 1)
- OR5AC2 (olfactory receptor family 5 subfamily AC member 2)
- OR5W2 (olfactory receptor family 5 subfamily W member 2)
- OR6C65 (olfactory receptor family 6 subfamily C member 65)
- OR6C75 (olfactory receptor family 6 subfamily C member 75)
- OR6K6 (olfactory receptor family 6 subfamily K member 6)
- OR6Q1 (olfactory receptor family 6 subfamily Q member 1)
- OR6S1 (olfactory receptor family 6 subfamily S member 1)
- OR7A17 (olfactory receptor family 7 subfamily A member 17)
- OR8B12 (olfactory receptor family 8 subfamily B member 12)
- OR8H2 (olfactory receptor family 8 subfamily H member 2)
- OR8U3 (olfactory receptor family 8 subfamily U member 3)
- OR9Q1 (olfactory receptor family 9 subfamily Q member 1)
- PAPOLB (poly(A) polymerase beta)
- PCDHB1 (protocadherin beta 1)
- PHOSPHO1 (phosphoethanolamine/phosphocholine phosphatase 1)
- POM121L12 (POM121 transmembrane nucleoporin like 12)
- PPHLN1 (periphilin 1)
- PRAMEF18 (PRAME family member 18)
- PRR30 (proline rich 30)
- PRR7 (proline rich 7, synaptic)
- RPL18A (ribosomal protein L18a)
- RPL39 (ribosomal protein L39)
- RPS27A (ribosomal protein S27a)
- RPS7 (ribosomal protein S7)
- SLC36A3 (solute carrier family 36 member 3)
- SOX12 (SRY-box transcription factor 12)
- SUN5 (Sad1 and UNC84 domain containing 5)
- TAS2R16 (taste 2 receptor member 16)
- TERB1 (telomere repeat binding bouquet formation protein 1)
- TEX44 (testis expressed 44)
- TMPRSS12 (transmembrane serine protease 12)
- TPD52L3 (TPD52 like 3)
- TRIM43B (tripartite motif containing 43B)
- UBE2N (ubiquitin conjugating enzyme E2 N)
- USP17L11 (ubiquitin specific peptidase 17 like family member 11)
- USP17L13 (ubiquitin specific peptidase 17 like family member 13)
- USP17L18 (ubiquitin specific peptidase 17 like family member 18)
- USP17L19 (ubiquitin specific peptidase 17 like family member 19)
- USP17L20 (ubiquitin specific peptidase 17 like family member 20)
- USP17L21 (ubiquitin specific peptidase 17 like family member 21)
- USP17L22 (ubiquitin specific peptidase 17 like family member 22)
- USP17L23 (ubiquitin specific peptidase 17 like family member 23)
- USP17L24 (ubiquitin specific peptidase 17 like family member 24)
- USP17L25 (ubiquitin specific peptidase 17 like family member 25)
- USP17L26 (ubiquitin specific peptidase 17 like family member 26)
- USP17L27 (ubiquitin specific peptidase 17 like family member 27)
- USP17L28 (ubiquitin specific peptidase 17 like family member 28)
- USP17L29 (ubiquitin specific peptidase 17 like family member 29)
- USP17L30 (ubiquitin specific peptidase 17 like family member 30)
- USP17L5 (ubiquitin specific peptidase 17 like family member 5)
- ZCCHC13 (zinc finger CCHC-type containing 13)
- ZCRB1 (zinc finger CCHC-type and RNA binding motif containing 1)
- ZIM3 (zinc finger imprinted 3)
- ZNRF4 (zinc and ring finger 4)
